# gastroenteritis

Organism: Xenopus tropicalis
Source: Alliance of Genome Resources disease annotations
Further genes annotated only to more specific terms: 330
Evidence codes: IEA electronic annotation

A gastrointestinal system infectious disease that involves inflammation of the lining of the stomach and small and large intestines, which is caused by viruses, bacteria, or parasites. Chemicals and drugs also cause gastroenteritis. The symptoms include diarrhea, loss of appetite, nausea, vomiting, cramps, and discomfort in the abdomen.

Associated genes (1):
- tgfa (transforming growth factor alpha): implicated via orthology, IEA based on TGFA (Hsa)

Identifier: DOID:2326
Synonyms: gastroenteritides; infectious colitis, enteritis and gastroenteritis
Parent terms: is a gastrointestinal system disease; is a Inflammation
Child terms with annotated genes: inflammatory bowel disease (298); mucositis (22); gastritis (21); diverticulitis (3); appendicitis (1); Enterocolitis (41); Enteritis (3)
